Organism: Homo sapiens
Source: Gene Ontology annotations
Aspect: biological process
Evidence codes: IEA electronic annotation; ISS sequence or structural similarity

Genes annotated directly (1):
- EREG (epiregulin): involved in, ISS; IEA

GO term: primary follicle stage
The stage in oogenesis when a single layer of cuboidal follicle cells surrounds the oocyte. The oocyte nucleus is large.
Identifier: GO:0048160
Synonyms: mammalian oogenesis stage 3
Parent terms: is a mammalian oogenesis stage
